Transcription factor: BCL11B (BCL11 transcription factor B)
Organism: Homo sapiens
Source: TFLink, small- and large-scale evidence (part 1 of 3)

Targets (8882):
A1BG, AAAS, AADAT, AAGAB, AAK1, AAMDC, AANAT, AAR2, AARS1, AARS2, AARSD1, AASDH, AASDHPPT, AATF, ABAT, ABCA3, ABCA5, ABCA7, ABCB10, ABCB11, ABCB6, ABCB8, ABCB9, ABCC10, ABCC4,
ABCD1, ABCD3, ABCD4, ABCE1, ABCF1, ABCF2, ABCG1, ABCG2, ABHD1, ABHD10, ABHD11, ABHD12, ABHD13, ABHD14A, ABHD14A-ACY1, ABHD14B, ABHD17A, ABHD17C, ABHD18, ABHD2, ABHD3, ABHD4, ABHD5, ABHD6, ABHD8,
ABI1, ABI2, ABLIM1, ABLIM2, ABR, ABRAXAS2, ABT1, ABTB1, ABTB2, ABTB3, ACAA1, ACAA2, ACACA, ACAD10, ACAD11, ACAD8, ACAD9, ACADM, ACADSB, ACAP2, ACAP3, ACAT1, ACAT2, ACBD3, ACBD4,
ACBD5, ACBD7, ACCS, ACD, ACER2, ACER3, ACIN1, ACKR2, ACLY, ACO1, ACO2, ACOT11, ACOT13, ACOT7, ACOT8, ACOT9, ACOX1, ACOX3, ACP2, ACP6, ACRBP, ACSF2, ACSF3, ACSL1, ACSL4,
ACSL5, ACSM6, ACSS2, ACTB, ACTG1, ACTL6A, ACTMAP, ACTN1, ACTN3, ACTR10, ACTR1A, ACTR1B, ACTR2, ACTR3, ACTR3B, ACTR5, ACTR6, ACTR8, ACVR1, ACVR1B, ACYP1, ACYP2, ADA2, ADAD2, ADAM10,
ADAM15, ADAM17, ADAM22, ADAM9, ADAMTS1, ADAMTS10, ADAMTS3, ADAMTS6, ADAMTSL5, ADAP1, ADAP2, ADAR, ADAT1, ADAT2, ADAT3, ADCK1, ADCK5, ADCY3, ADCY7, ADD1, ADD3, ADGRE1, ADGRE2, ADGRE3, ADGRF3,
ADGRG1, ADGRG6, ADGRL1, ADGRV1, ADHFE1, ADIPOR1, ADIPOR2, ADISSP, ADK, ADNP, ADO, ADORA2A, ADPGK, ADPRH, ADPRM, ADPRS, ADRA2B, ADRM1, ADSL, ADSS1, ADSS2, AEBP1, AEBP2, AEN, AFAP1,
AFF1, AFF2, AFF3, AFF4, AFG1L, AFG2B, AFG3L2, AFMID, AFTPH, AGA, AGAP3, AGBL2, AGBL3, AGBL5, AGFG1, AGFG2, AGGF1, AGK, AGL, AGO1, AGO2, AGO3, AGO4, AGPAT1, AGPAT3,
AGPAT4, AGPAT5, AGPS, AGRN, AGTPBP1, AGTRAP, AHCTF1, AHCY, AHCYL1, AHDC1, AHI1, AHSA1, AHSA2P, AIDA, AIFM1, AIFM2, AIG1, AIMP1, AIMP2, AIP, AIRIM, AJUBA, AK2, AK3, AK4,
AK7, AK9, AKAP1, AKAP10, AKAP11, AKAP13, AKAP17A, AKAP19, AKAP3, AKAP7, AKAP8, AKAP8L, AKAP9, AKIRIN1, AKIRIN2, AKNA, AKR1A1, AKR1B1, AKR1D1, AKT1, AKT1S1, AKT2, AKTIP, ALAD, ALAS1,
ALCAM, ALDH16A1, ALDH18A1, ALDH1A2, ALDH1B1, ALDH3A1, ALDH4A1, ALDOA, ALDOC, ALG1, ALG10, ALG10B, ALG11, ALG12, ALG14, ALG1L2, ALG2, ALG3, ALG5, ALG6, ALG8, ALG9, ALKBH1, ALKBH2, ALKBH3,
ALKBH4, ALKBH5, ALKBH6, ALKBH7, ALKBH8, ALMS1, ALOX12B, ALOX5, ALOXE3, ALYREF, AMACR, AMBRA1, AMD1, AMDHD1, AMER3, AMFR, AMH, AMIGO1, AMIGO2, AMMECR1, AMMECR1L, AMN, AMN1, AMOT, AMPD2,
AMPD3, AMZ2, ANAPC10, ANAPC11, ANAPC13, ANAPC15, ANAPC16, ANAPC4, ANAPC5, ANGEL1, ANGEL2, ANGPTL6, ANKAR, ANKFY1, ANKH, ANKHD1, ANKHD1-EIF4EBP3, ANKIB1, ANKLE2, ANKMY2, ANKRA2, ANKRD10, ANKRD11, ANKRD12, ANKRD13A,
ANKRD13B, ANKRD13C, ANKRD13C-DT, ANKRD13D, ANKRD16, ANKRD17, ANKRD18B, ANKRD20A4P, ANKRD23, ANKRD24, ANKRD27, ANKRD28, ANKRD31, ANKRD34A, ANKRD34B, ANKRD36, ANKRD36B, ANKRD36C, ANKRD37, ANKRD39, ANKRD40, ANKRD44, ANKRD46, ANKRD49, ANKRD50,
ANKRD52, ANKRD53, ANKRD54, ANKRD6, ANKS3, ANKS6, ANKZF1, ANO10, ANO6, ANO8, ANP32A, ANP32B, ANP32E, ANPEP, ANTKMT, ANXA11, ANXA2, ANXA2R, ANXA4, ANXA5, ANXA6, AOPEP, AP1B1, AP1G1, AP1M1,
AP1S2, AP1S3, AP2A1, AP2A2, AP2B1, AP2M1, AP2S1, AP3B1, AP3B2, AP3D1, AP3M1, AP3M2, AP3S2, AP4B1, AP4E1, AP4M1, AP4S1, AP5B1, AP5M1, AP5S1, AP5Z1, APAF1, APBA1, APBA2, APBB1,
APBB1IP, APBB3, APC, APC2, APEH, APEX1, APEX2, APH1A, APH1B, API5, APIP, APLP2, APMAP, APOBEC3D, APOBEC3F, APOBEC3G, APOBR, APOL2, APOL3, APOLD1, APOM, APP, APPL1, APPL2, APTX,
AQP11, AQP3, AQR, ARAF, ARAP1, ARAP2, ARB2A, AREG, AREL1, ARF1, ARF3, ARF4, ARF6, ARFGAP1, ARFGAP2, ARFGAP3, ARFGEF1, ARFGEF2, ARFIP1, ARFIP2, ARFRP1, ARG2, ARGLU1, ARHGAP1, ARHGAP11A,
ARHGAP11B, ARHGAP18, ARHGAP19, ARHGAP21, ARHGAP22, ARHGAP24, ARHGAP25, ARHGAP26, ARHGAP27, ARHGAP30, ARHGAP31, ARHGAP32, ARHGAP33, ARHGAP4, ARHGAP45, ARHGDIA, ARHGDIB, ARHGEF1, ARHGEF12, ARHGEF17, ARHGEF18, ARHGEF19, ARHGEF2, ARHGEF3, ARHGEF33,
ARHGEF37, ARHGEF7, ARID1A, ARID1B, ARID2, ARID3B, ARID4B, ARID5A, ARIH1, ARIH2, ARK2C, ARK2N, ARL1, ARL13B, ARL14EP, ARL16, ARL17A, ARL2, ARL2-SNX15, ARL2BP, ARL3, ARL4A, ARL4C, ARL4D, ARL5A,
ARL6, ARL6IP1, ARL6IP4, ARL6IP5, ARL6IP6, ARL8B, ARMC1, ARMC10, ARMC2, ARMC5, ARMC6, ARMC7, ARMCX5, ARMH1, ARMH3, ARMH4, ARNT, ARPC1A, ARPC1B, ARPC2, ARPC3, ARPC4, ARPC4-TTLL3, ARPC5, ARPC5L,
ARPP19, ARPP21, ARRB2, ARRDC2, ARRDC3, ARRDC4, ARSA, ARSG, ARSK, ART5, ARV1, ARVCF, ASAP2, ASB1, ASB13, ASB3, ASB6, ASB7, ASB8, ASCC1, ASCC2, ASF1A, ASF1B, ASH1L, ASIC3,
ASL, ASMTL, ASNS, ASPH, ASPHD1, ASPM, ASPSCR1, ASRGL1, ASTE1, ASXL1, ASXL2, ATAD1, ATAD2, ATAD2B, ATAD3A, ATAD3B, ATAD5, ATF1, ATF4, ATF5, ATF7IP, ATF7IP2, ATG10, ATG13, ATG14,
ATG16L1, ATG16L2, ATG2A, ATG3, ATG4A, ATG4B, ATG4C, ATG5, ATG7, ATG9A, ATIC, ATL1, ATL3, ATM, ATMIN, ATN1, ATOH8, ATOSA, ATOSB, ATOX1, ATP10A, ATP11A, ATP11B, ATP13A1, ATP13A2,
ATP1A1, ATP1A3, ATP1B1, ATP1B3, ATP23, ATP2A2, ATP2A3, ATP2B1, ATP2B4, ATP5F1A, ATP5F1B, ATP5F1D, ATP5F1E, ATP5IF1, ATP5MC2, ATP5MC3, ATP5ME, ATP5MF, ATP5MF-PTCD1, ATP5MG, ATP5MJ, ATP5MK, ATP5PB, ATP5PD, ATP5PF,
ATP6AP1, ATP6AP1L, ATP6V0A1, ATP6V0A2, ATP6V0B, ATP6V0C, ATP6V0D1, ATP6V0E1, ATP6V0E2, ATP6V1A, ATP6V1B2, ATP6V1D, ATP6V1E2, ATP6V1G2, ATP6V1G2-DDX39B, ATP7A, ATP7B, ATP8A1, ATP8B2, ATP8B3, ATP9B, ATPAF1, ATPAF2, ATR, ATRAID,
ATRIP, ATRN, ATXN1, ATXN10, ATXN1L, ATXN2, ATXN2L, ATXN3, ATXN7, ATXN7L1, ATXN7L2, ATXN7L3, ATXN7L3B, AUH, AUNIP, AUP1, AURKA, AURKAIP1, AUTS2, AVL9, AVPI1, AVPR1A, AXIN2, AZI2, AZIN1,
AZIN2, B2M, B3GALNT2, B3GALT4, B3GAT3, B3GLCT, B3GNT2, B4GALT1, B4GALT4, B4GALT6, B4GALT7, B9D1, BABAM1, BABAM2, BACH1, BACH2, BAD, BAG1, BAG3, BAG4, BAG5, BAG6, BAHCC1, BAIAP2, BAIAP2L1,
BAIAP3, BAK1, BAMBI, BANF1, BANK1, BAP1, BAP18, BARD1, BARHL1, BATF, BAX, BAZ1A, BAZ1B, BAZ2A, BAZ2B, BBIP1, BBLN, BBOF1, BBS10, BBS2, BBS4, BBS5, BBS9, BBX, BCAP29,
BCAP31, BCAR3, BCAS2, BCAS3, BCAS4, BCAT1, BCCIP, BCKDHA, BCKDHB, BCKDK, BCL10, BCL11A, BCL11B, BCL2, BCL2L1, BCL2L13, BCL6, BCL6B, BCL7B, BCL7C, BCL9, BCL9L, BCORL1, BCS1L, BDH1,
BECN1, BEND3, BEND5, BEND6, BET1L, BFAR, BICD1, BICD2, BICDL1, BICRA, BICRAL, BIN2, BIN3, BIRC2, BIRC3, BIVM, BKGD, BLCAP, BLM, BLMH, BLOC1S1, BLOC1S3, BLOC1S5, BLOC1S5-TXNDC5, BLOC1S6,
BLTP1, BLTP2, BLTP3A, BLVRB, BLZF1, BMAL1, BMF, BMP1, BMP2K, BMPR2, BMS1, BNIP1, BNIP2, BNIP3L, BOD1, BOD1L1, BOLA1, BOLA3, BOLL, BORA, BORCS5, BORCS7, BORCS7-ASMT, BORCS8, BPGM,
BPHL, BPNT2, BPTF, BRAP, BRAT1, BRCA1, BRCA2, BRCC3, BRD2, BRD3, BRD3OS, BRD4, BRD7, BRD8, BRD9, BRF1, BRF2, BRI3, BRI3BP, BRIX1, BRME1, BRMS1, BROX, BRPF1, BRPF3,
BRSK2, BRWD1, BRWD3, BSCL2, BSDC1, BSG, BSX, BTAF1, BTBD1, BTBD10, BTBD19, BTBD3, BTBD6, BTBD9, BTD, BTF3L4, BTG1, BTG2, BTRC, BUB1, BUB3, BUD13, BUD23, BUD31, BZW1,
BZW2, C10orf143, C11orf21, C11orf24, C11orf65, C11orf68, C11orf71, C11orf91, C12orf57, C12orf60, C14orf119, C14orf93, C15orf40, C15orf61, C15orf62, C16orf46, C16orf54, C16orf86, C16orf95, C17orf100, C17orf107, C17orf58, C17orf67, C17orf75, C18orf32,
C19orf12, C19orf25, C19orf38, C19orf44, C19orf47, C19orf48P, C19orf53, C19orf73, C1D, C1GALT1, C1GALT1C1, C1orf122, C1orf159, C1orf174, C1orf21, C1orf35, C1orf50, C1orf52, C1orf56, C1orf74, C1QBP, C1QL1, C1QTNF1, C1QTNF6, C1RL,
C2, C20orf96, C21orf58, C22orf39, C22orf46P, C2CD2L, C2CD5, C2orf42, C2orf68, C2orf69, C2orf76, C2orf81, C2orf92, C3orf52, C3orf80, C3orf86P, C4orf33, C4orf46, C5orf15, C5orf22, C5orf24, C5orf34, C5orf63, C6orf120, C6orf136,
C6orf52, C6orf62, C6orf89, C8G, C8orf33, C8orf76, C8orf82, C8orf88, C9, C9orf43, C9orf72, C9orf78, CA11, CA13, CA2, CAAP1, CAB39, CAB39L, CABIN1, CABLES1, CACFD1, CACHD1, CACNA2D4, CACNB3, CACNG2,
CACTIN, CACUL1, CACYBP, CAD, CAGE1, CALCB, CALCOCO2, CALHM6, CALM1, CALM2, CALM3, CALR, CALR3, CALU, CALY, CAMK1D, CAMK2D, CAMK2G, CAMK4, CAMKK1, CAMKK2, CAMKMT, CAMLG, CAMSAP1, CAMTA1,
CAMTA2, CAND1, CAND2, CANT1, CANX, CAP1, CAPG, CAPN1, CAPN10, CAPN12, CAPN14, CAPN15, CAPN5, CAPN7, CAPNS1, CAPRIN1, CAPRIN2, CAPS2, CAPZA1, CAPZA2, CAPZB, CARD10, CARD11, CARD19, CARD8,
CARF, CARHSP1, CARINH, CARM1, CARMIL1, CARMIL2, CARS1, CARS2, CASC3, CASD1, CASKIN1, CASKIN2, CASP3, CASP6, CASP7, CASP9, CAST, CASTOR3P, CAT, CATSPERD, CATSPERE, CATSPERG, CBFA2T2, CBFB, CBL,
CBLB, CBLL1, CBLN1, CBR1, CBR4, CBX1, CBX4, CBX5, CBX6, CBX8, CBY1, CC2D1A, CC2D1B, CCAR1, CCAR2, CCDC102A, CCDC102B, CCDC106, CCDC107, CCDC110, CCDC112, CCDC117, CCDC12, CCDC121, CCDC124,
CCDC125, CCDC13, CCDC134, CCDC136, CCDC137, CCDC138, CCDC14, CCDC142, CCDC146, CCDC148, CCDC15, CCDC150, CCDC157, CCDC159, CCDC169, CCDC171, CCDC174, CCDC175, CCDC18, CCDC183, CCDC191, CCDC28A, CCDC28A-AS1, CCDC3, CCDC30,
CCDC32, CCDC34, CCDC38, CCDC40, CCDC42, CCDC43, CCDC51, CCDC57, CCDC59, CCDC6, CCDC61, CCDC66, CCDC69, CCDC7, CCDC71L, CCDC74A, CCDC77, CCDC82, CCDC83, CCDC85C, CCDC86, CCDC87, CCDC88A, CCDC88B, CCDC88C,
CCDC9, CCDC91, CCDC92, CCDC93, CCDC97, CCHCR1, CCL28, CCM2, CCN1, CCNA2, CCNB1, CCNB3, CCNC, CCND3, CCNDBP1, CCNE1, CCNE2, CCNF, CCNG1, CCNG2, CCNH, CCNI, CCNJ, CCNJL, CCNK,
CCNL1, CCNL2, CCNT1, CCNT2, CCNY, CCNYL1, CCP110, CCPG1, CCR1, CCR7, CCRL2, CCS, CCSAP, CCSER2, CCT4, CCT5, CCT6B, CCT7, CCT8, CCZ1, CCZ1B, CD151, CD164, CD244, CD248,
CD274, CD276, CD28, CD2AP, CD2BP2, CD320, CD3E, CD3G, CD46, CD55, CD59, CD6, CD63, CD7, CD72, CD82, CD8A, CD93, CD99, CDADC1, CDC123, CDC14A, CDC14B, CDC20B, CDC23,
CDC25A, CDC25C, CDC34, CDC37L1, CDC40, CDC42, CDC42BPG, CDC42EP3, CDC42EP4, CDC42SE1, CDC42SE2, CDC45, CDC50A, CDC5L, CDC6, CDC7, CDCA2, CDCA3, CDCA4, CDCA5, CDCA7, CDCA7L, CDCA8, CDH15, CDH17,
CDH2, CDH23, CDH24, CDHR3, CDIP1, CDIPT, CDK1, CDK11A, CDK11B, CDK13, CDK16, CDK17, CDK19, CDK20, CDK2AP1, CDK2AP2, CDK4, CDK5, CDK5R1, CDK5RAP1, CDK5RAP2, CDK5RAP3, CDK6, CDK7, CDK9,
CDKAL1, CDKL1, CDKL3, CDKN1A, CDKN1B, CDKN1C, CDKN2A, CDKN2AIP, CDKN2C, CDKN2D, CDKN3, CDNF, CDPF1, CDR2, CDS1, CDS2, CDT1, CDV3, CDYL, CEACAM7, CEBPD, CECR2, CELF1, CELF2, CELF5,
CELF6, CEMP1, CENATAC, CENPA, CENPB, CENPBD1P, CENPE, CENPH, CENPI, CENPM, CENPN, CENPO, CENPP, CENPQ, CENPS, CENPS-CORT, CENPT, CENPU, CENPV, CENPW, CENPX, CEP112, CEP120, CEP128, CEP131,
CEP152, CEP170, CEP19, CEP192, CEP20, CEP250, CEP295, CEP350, CEP41, CEP43, CEP44, CEP57, CEP57L1, CEP63, CEP68, CEP70, CEP76, CEP78, CEP83, CEP89, CEP95, CEPT1, CERK, CERS2, CERS5,
CERT1, CES2, CETN3, CFAP119, CFAP157, CFAP184, CFAP20, CFAP20DC, CFAP210, CFAP251, CFAP263, CFAP36, CFAP410, CFAP418, CFAP52, CFAP53, CFAP54, CFAP57, CFAP61, CFAP68, CFAP69, CFAP74, CFAP97, CFAP99, CFDP1,
CFL1, CFL2, CFLAR, CGB7, CGRRF1, CH25H, CHAC1, CHAF1A, CHAMP1, CHCHD1, CHCHD10, CHCHD2, CHCHD3, CHCHD4, CHCHD5, CHCHD7, CHCT1, CHD1, CHD1L, CHD2, CHD3, CHD6, CHD7, CHD8, CHD9,
CHEK2, CHERP, CHFR, CHI3L2, CHIC2, CHID1, CHKA, CHKB, CHKB-CPT1B, CHML, CHMP1A, CHMP1B, CHMP2A, CHMP2B, CHMP3, CHMP4A, CHMP4B, CHMP5, CHMP6, CHMP7, CHN1, CHP1, CHPF, CHPF2, CHPT1,
CHRAC1, CHRNB1, CHRNB2, CHRNB4, CHST11, CHST14, CHST2, CHSY1, CHTF18, CHTF8, CHTOP, CIAO1, CIAO2A, CIAO2B, CIAO3, CIAPIN1, CIB1, CIB2, CIBAR1, CIC, CIDEB, CILK1, CILP2, CIMAP3, CIMIP2C,
CIMIP5, CIMIP6, CINP, CIPC, CIRBP, CIRSR, CISD1, CISH, CITED2, CKAP2, CKAP5, CKS1B, CKS2, CLASP1, CLASP2, CLASRP, CLBA1, CLCC1, CLCN2, CLCN3, CLCN5, CLCN6, CLCN7, CLDND1, CLDND2,
CLEC16A, CLHC1, CLIC1, CLIC4, CLINT1, CLIP2, CLIP4, CLK1, CLK3, CLK4, CLN3, CLN5, CLN6, CLN8, CLNS1A, CLOCK, CLP1, CLPB, CLPP, CLPTM1, CLPTM1L, CLPX, CLSPN, CLSTN1, CLSTN2,
CLTB, CLTC, CLTCL1, CLU, CLUH, CMAS, CMC2, CMC4, CMPK1, CMPK2, CMSS1, CMTM2, CMTM3, CMTM4, CMTM7, CMTR1, CMTR2, CNBD2, CNDP2, CNEP1R1, CNGA1, CNIH1, CNIH2, CNIH3, CNIH4,
CNKSR2, CNN3, CNNM2, CNNM3, CNOT1, CNOT10, CNOT11, CNOT12, CNOT2, CNOT3, CNOT4, CNOT6, CNOT6L, CNOT7, CNOT8, CNOT9, CNPPD1, CNPY2, CNPY3, CNPY4, CNST, CNTD1, CNTNAP5, CNTRL, CNTROB,
COA1, COA3, COA4, COA5, COA6, COA7, COA8, COASY, COBLL1, COG1, COG2, COG3, COG4, COG6, COG7, COG8, COIL, COL17A1, COL19A1, COL1A1, COL5A1, COL9A2, COLGALT1, COMMD1, COMMD2,
COMMD3, COMMD3-BMI1, COMMD5, COMMD6, COMMD7, COMMD8, COMMD9, COMT, COMTD1, COP1, COPA, COPB1, COPB2, COPE, COPG1, COPS2, COPS3, COPS4, COPS5, COPS6, COPS7A, COPS7B, COPS8, COPS9, COPZ1,
COQ10A, COQ10B, COQ2, COQ4, COQ5, COQ6, COQ7, COQ8A, COQ8B, COQ9, CORO1A, CORO1B, CORO1C, CORO2A, CORO6, CORO7, CORO7-PAM16, COTL1, COX11, COX14, COX16, COX17, COX19, COX4I1, COX5A,
COX5B, COX6B1, COX6C, COX7A2, COX7A2L, COX7C, COX8A, COXFA4, COXFA4L3, CPAP, CPD, CPEB1, CPEB3, CPLANE2, CPLX2, CPM, CPNE3, CPNE8, CPOX, CPPED1, CPQ, CPS1, CPSF1, CPSF2, CPSF3,
CPSF6, CPSF7, CPT2, CPVL, CR2, CRABP2, CRACD, CRACDL, CRACR2A, CRAMP1, CRAT, CRBN, CREB1, CREB3, CREB3L2, CREBL2, CREBRF, CREBZF, CREG1, CRELD1, CRELD2, CREM, CRIP1, CRIPAK, CRIPT,
CRISPLD1, CRISPLD2, CRK, CRKL, CRLF1, CRLF3, CRLS1, CRNKL1, CROT, CRTC2, CRTC3, CRY1, CRY2, CRYBG3, CRYL1, CRYZ, CRYZL1, CS, CSAD, CSGALNACT2, CSK, CSNK1A1, CSNK1D, CSNK1E, CSNK1G1,
CSNK1G2, CSNK1G3, CSNK2A1, CSNK2B, CSPP1, CSRNP1, CSRNP2, CSRP1, CSTB, CSTF1, CSTF2, CSTF3, CSTPP1, CTBP1, CTCF, CTDNEP1, CTDP1, CTDSP1, CTDSP2, CTDSPL2, CTH, CTHRC1, CTNNB1, CTNNBIP1, CTNNBL1,
CTNS, CTR9, CTSA, CTSB, CTSC, CTSD, CTSF, CTSV, CTTN, CTU1, CTU2, CUEDC1, CUEDC2, CUL2, CUL3, CUL4A, CUL4B, CUL5, CUL7, CUL9, CUTA, CUX1, CWC15, CWC25, CWC27,
CXADR, CXCL1, CXCR4, CXXC1, CXXC5, CYB561, CYB561A3, CYB561D1, CYB5A, CYB5B, CYB5D1, CYB5D2, CYB5R1, CYB5R3, CYB5R4, CYB5R5, CYBA, CYBC1, CYBRD1, CYC1, CYCS, CYFIP2, CYLD, CYP20A1, CYP2E1,
CYP2R1, CYP2U1, CYP46A1, CYP4V2, CYP51A1, CYREN, CYRIB, CYSRT1, CYSTM1, CYTH2, CYTH3, CYTH4, CZIB, D2HGDH, DAB1, DAB2, DAB2IP, DACT1, DACT3, DAD1, DAGLA, DAGLB, DALRD3, DAP, DAP3,
DAPK1, DAPK3, DARS1, DAZAP1, DAZAP2, DBF4, DBF4B, DBI, DBN1, DBNDD1, DBNL, DBP, DBR1, DCAF11, DCAF12, DCAF13, DCAF16, DCAF17, DCAF5, DCAF6, DCAF7, DCAF8, DCAKD, DCBLD2, DCDC2,
DCK, DCLRE1A, DCLRE1B, DCLRE1C, DCP1A, DCP1B, DCP2, DCPH1, DCPS, DCTD, DCTN1, DCTN5, DCTN6, DCTPP1, DCUN1D1, DCUN1D2, DCUN1D3, DCUN1D4, DCUN1D5, DCXR, DDA1, DDAH2, DDB1, DDB2, DDHD1,
DDHD2, DDI2, DDIT3, DDIT4, DDN, DDOST, DDRGK1, DDX1, DDX10, DDX11, DDX17, DDX18, DDX19A, DDX19B, DDX21, DDX23, DDX24, DDX25, DDX27, DDX31, DDX39A, DDX39B, DDX3X, DDX3Y, DDX41,
DDX46, DDX47, DDX49, DDX5, DDX50, DDX55, DDX56, DDX59, DDX6, DDX60L, DEAF1, DECR1, DECR2, DEDD, DEDD2, DEF6, DEF8, DEGS1, DEK, DELE1, DENND11, DENND1A, DENND1B, DENND2C, DENND3,
DENND4A, DENND4B, DENND4C, DENND5A, DENND6A, DENND6B, DENR, DEPDC1, DEPDC1B, DEPDC4, DEPDC5, DEPTOR, DERA, DERL1, DERL3, DERPC, DESI2, DET1, DEXI, DFFA, DGAT1, DGAT2, DGCR2, DGCR6L, DGCR8,
DGKA, DGKD, DGKE, DGKH, DGKQ, DGKZ, DGLUCY, DGUOK, DHCR24, DHCR7, DHDDS, DHFR, DHFR2, DHODH, DHPS, DHRS1, DHRS12, DHRS13, DHRS4, DHRS4L2, DHRSX, DHTKD1, DHX16, DHX29, DHX30,
DHX32, DHX34, DHX35, DHX36, DHX38, DHX40, DHX57, DHX58, DHX8, DHX9, DIABLO, DIAPH1, DIAPH3, DICER1, DIDO1, DIMT1, DIP2A, DIP2B, DIPK1A, DIPK1B, DIPK2A, DIRAS2, DIS3, DIS3L, DIS3L2,
DISC1, DISP2, DISP3, DIXDC1, DKC1, DLAT, DLC1, DLG4, DLGAP4, DLGAP5, DLL1, DLST, DLX2, DMAC2, DMAC2L, DMAP1, DMC1, DMGDH, DMTF1, DMWD, DMXL2, DNAAF1, DNAAF10, DNAAF11, DNAAF19,
DNAAF5, DNAAF6, DNAAF8, DNAH10, DNAH7, DNAI1, DNAI4, DNAI7, DNAJA3, DNAJA4, DNAJB1, DNAJB11, DNAJB12, DNAJB14, DNAJB4, DNAJB6, DNAJC1, DNAJC10, DNAJC11, DNAJC13, DNAJC14, DNAJC16, DNAJC17, DNAJC18, DNAJC19,
DNAJC21, DNAJC24, DNAJC28, DNAJC3, DNAJC30, DNAJC4, DNAJC5, DNAJC6, DNAJC7, DNASE1, DNASE2, DNLZ, DNM1, DNM2, DNMBP, DNMT3A, DNPEP, DNPH1, DNTTIP1, DNTTIP2, DOCK1, DOCK2, DOCK4, DOCK5, DOCK7,
DOCK8, DOCK9, DOHH, DOK2, DOLK, DOLPP1, DOT1L, DPAGT1, DPCD, DPF1, DPF2, DPF3, DPH3, DPH5, DPH6, DPH7, DPM2, DPM3, DPP3, DPP7, DPP8, DPP9, DPY19L1, DPY19L4, DPY30,
DPYD, DPYSL5, DRAM1, DRAM2, DRAP1, DRC10, DRC2, DRC4, DRC9, DRG1, DRG2, DROSHA, DSCC1, DSE, DSEL, DST, DSTYK, DTD1, DTD2, DTL, DTNB, DTNBP1, DTWD1, DTWD2, DTX1,
DTX3L, DTX4, DTYMK, DUS1L, DUS2, DUS3L, DUSP1, DUSP10, DUSP16, DUSP18, DUSP19, DUSP2, DUSP22, DUSP23, DUSP3, DUSP4, DUSP5, DUSP6, DUSP7, DUT, DVL1, DVL2, DVL3, DYDC1, DYDC2,
DYM, DYNC1H1, DYNC1LI2, DYNC2I2, DYNC2LI1, DYNLL1, DYNLRB1, DYNLRB2, DYNLT1, DYNLT2, DYNLT2B, DYRK1A, DYRK2, DYRK3, DZANK1, E2F1, E2F3, E2F4, E2F5, E2F6, E2F7, E2F8, E4F1, EAF2, EAPP,
EARS2, EBAG9, EBF2, EBNA1BP2, EBPL, ECD, ECE1, ECE2, ECH1, ECHDC1, ECHDC2, ECI2, ECPAS, ECSIT, ECT2, EDC3, EDC4, EDEM1, EDEM2, EDEM3, EDF1, EEA1, EED, EEF1A1, EEF1AKMT2,
EEF1AKMT3, EEF1AKMT4, EEF1AKMT4-ECE2, EEF1B2, EEF1D, EEF1E1, EEF1E1-BLOC1S5, EEF1G, EEF2K, EEF2KMT, EEIG1, EEIG2, EEPD1, EFCAB11, EFCAB13, EFCAB14, EFCAB6, EFCAB7, EFEMP2, EFHB, EFHC1, EFHD1, EFHD2, EFL1, EFNA3,
EFNA4, EFNA5, EFNB1, EFTUD2, EGLN2, EGR1, EHBP1, EHD1, EHD3, EHD4, EHHADH, EHMT1, EHMT2, EI24, EID1, EIF1, EIF1AD, EIF1AY, EIF1B, EIF2A, EIF2AK1, EIF2AK3, EIF2AK4, EIF2B1, EIF2B2,
EIF2B3, EIF2B4, EIF2B5, EIF2D, EIF2S1, EIF2S3, EIF3A, EIF3B, EIF3D, EIF3E, EIF3G, EIF3H, EIF3J, EIF3K, EIF3L, EIF3M, EIF4A1, EIF4A2, EIF4A3, EIF4B, EIF4E2, EIF4E3, EIF4EBP1, EIF4EBP2, EIF4ENIF1,
EIF4G1, EIF4G2, EIF4G3, EIF5, EIF5A, EIF5A2, EIF5B, EIF6, EIPR1, ELAC1, ELAC2, ELANE, ELAPOR2, ELAVL1, ELAVL3, ELF1, ELF2, ELK1, ELK4, ELL, ELL2, ELL3, ELMO1, ELMO2, ELMOD2,
ELMOD3, ELOB, ELOC, ELOF1, ELOVL4, ELOVL5, ELOVL6, ELP2, ELP3, ELP4, ELP5, ELP6, EMC1, EMC2, EMC3, EMC4, EMC7, EMC8, EMC9, EMD, EME1, EME2, EMG1, EMILIN2, EML1,
EML2, EML3, EML6, EMX1, ENC1, ENDOD1, ENDOG, ENDOV, ENGASE, ENKD1, ENKUR, ENO1, ENO2, ENO3, ENOPH1, ENOX2, ENPP2, ENPP3, ENPP4, ENSA, ENTPD4, ENTPD5, ENTPD6, ENTPD7, ENTR1,
ENTREP3, ENY2, EOGT, EOLA1, EP300, EP400, EP400P1, EPAS1, EPB41, EPB41L2, EPB41L4B, EPB41L5, EPC1, EPC2, EPDR1, EPG5, EPHA1, EPHA4, EPHB3, EPHB6, EPHX1, EPHX4, EPM2A, EPM2AIP1, EPN1,
EPOR, EPRS1, EPS15, EPS15L1, EPS8, EPS8L1, EPSTI1, ERAP1, ERBB2, ERBB3, ERBIN, ERC1, ERCC1, ERCC3, ERCC4, ERCC5, ERCC6L2, ERCC8, EREG, ERF, ERG28, ERGIC1, ERGIC2, ERH, ERI1,
ERI2, ERI3, ERICH1, ERICH6, ERLEC1, ERLIN1, ERLIN2, ERMARD, ERMP1, ERN1, ERO1B, ERRFI1, ERVK3-1, ESCO1, ESCO2, ESD, ESF1, ESPN, ESR2, ESRRA, ESS2, ESYT1, ESYT2, ETFA, ETFBKMT,
ETFDH, ETFRF1, ETHE1, ETNK1, ETS1, ETV3, ETV4, ETV5, ETV6, EVI5L, EVL, EWSR1, EXD1, EXD2, EXD3, EXO1, EXO5, EXOC1, EXOC2, EXOC3, EXOC5, EXOC7, EXOG, EXOSC1, EXOSC3,
EXOSC4, EXOSC5, EXOSC6, EXOSC8, EXOSC9, EXT1, EXTL2, EYA3, EZH2, F12, F2R, F3, F8, FA2H, FAABTP, FAAH, FAAP100, FAAP20, FAAP24, FADD, FADS1, FADS2, FADS3, FAF1, FAF2,
FAHD1, FAHD2A, FAIM, FAM107B, FAM110A, FAM110C, FAM111A, FAM114A2, FAM117A, FAM117B, FAM120A, FAM120AOS, FAM120B, FAM120C, FAM124A, FAM124B, FAM131A, FAM131C, FAM133B, FAM135A, FAM13B, FAM149B1, FAM151B, FAM156A, FAM162A,
FAM167A, FAM168A, FAM168B, FAM169A, FAM171B, FAM174A, FAM174C, FAM177A1, FAM187A, FAM193A, FAM193B, FAM199X, FAM204A, FAM20B, FAM216A, FAM217B, FAM219A, FAM221A, FAM222A, FAM222B, FAM227A, FAM227B, FAM228B, FAM229B, FAM234A,
FAM241A, FAM241B, FAM32A, FAM3A, FAM3B, FAM3C, FAM47E, FAM50B, FAM53A, FAM53B, FAM53C, FAM76A, FAM76B, FAM78A, FAM81A, FAM86B1, FAM86C1P, FAM89B, FAM8A1, FAM91A1, FANCA, FANCB, FANCC, FANCD2, FANCG,
FANCI, FANCL, FANK1, FAR1, FAR2, FARP2, FARS2, FARSA, FARSB, FASTK, FASTKD1, FASTKD2, FASTKD3, FASTKD4, FASTKD5, FAU, FBF1, FBH1, FBL, FBLN7, FBRS, FBRSL1, FBXL12, FBXL13, FBXL14,
FBXL15, FBXL16, FBXL17, FBXL19, FBXL20, FBXL3, FBXL5, FBXL6, FBXL8, FBXL9P, FBXO11, FBXO15, FBXO21, FBXO22, FBXO24, FBXO25, FBXO27, FBXO28, FBXO31, FBXO33, FBXO34, FBXO36, FBXO38, FBXO41, FBXO42,
FBXO43, FBXO45, FBXO46, FBXO5, FBXO6, FBXO7, FBXO8, FBXO9, FBXW11, FBXW2, FBXW5, FBXW7, FBXW8, FBXW9, FCF1, FCHO1, FCHO2, FCHSD1, FCHSD2, FCMR, FCRL6, FCSK, FDFT1, FDPS, FDX1,
FDXACB1, FDXR, FEM1A, FEM1B, FEN1, FER, FERMT3, FERRY3, FGD4, FGD6, FGF13, FGF18, FGF20, FGF22, FGF9, FGFR1, FGFR1OP2, FGFR4, FGFRL1, FGGY, FGL1, FGR, FH, FHIP1B, FHIP2A,
FHIP2B, FHL1, FHL2, FHOD1, FIBP, FICD, FIG4, FIGNL1, FILIP1L, FIP1L1, FIRRM, FIS1, FITM2, FIZ1, FKBP11, FKBP14, FKBP15, FKBP1A, FKBP2, FKBP3, FKBP4, FKBP5, FKBP7, FKBPL, FLAD1,
FLCN, FLI1, FLII, FLNA, FLOT1, FLT3LG, FLT4, FLVCR1, FLYWCH1, FLYWCH2, FMC1, FMNL1, FMNL3, FMO5, FN3KRP, FNBP4, FNDC11, FNDC3A, FNDC3B, FNIP2, FNTB, FOS, FOSB, FOXJ3, FOXK1,
FOXK2, FOXM1, FOXN3, FOXO1, FOXO3, FOXO4, FOXO6, FOXP1, FOXP4, FOXRED1, FOXRED2, FPGS, FPGT, FRA10AC1, FRAT1, FRAT2, FREM3, FRG1, FRMD6, FRMPD1, FRRS1, FRS2, FRS3, FRY, FSAF1,
FSD1L, FSIP1, FST, FSTL1, FSTL3, FTCD, FTH1, FTL, FTO, FTSJ1, FTSJ3, FUBP1, FUBP3, FUCA2, FUNDC2, FURIN, FUS, FUT8, FUZ, FXN, FXR1, FXR2, FXYD2, FXYD5, FYCO1,
FYN, FYTTD1, FZD1, FZD3, FZD5, FZD6, FZD7, FZR1, G2E3, G3BP1, G3BP2, G6PC3, G6PD, GAA, GAB1, GAB2, GAB3, GABARAP, GABARAPL2, GABPA, GABPB1, GABPB2, GAD2, GADD45A, GADD45B,
GADD45G, GADD45GIP1, GAK, GAL3ST4, GALC, GALE, GALK1, GALK2, GALNS, GALNT1, GALNT11, GALNT12, GALNT18, GALNT2, GALNT4, GALNT6, GALT, GAMT, GAN, GANAB, GAPDH, GAPVD1, GAR1, GAREM1, GAREM2,
GARNL3, GARRE1, GARS1, GART, GAS2, GAS2L3, GAS7, GASK1A, GATA3, GATA6, GATAD1, GATAD2A, GATAD2B, GATC, GATD1, GATM, GBA1, GBA2, GCA, GCAT, GCC1, GCC2, GCDH, GCFC2, GCH1,
GCLC, GCLM, GCN1, GCNT1, GCSAML, GCSH, GDAP1, GDAP2, GDF10, GDF5, GDI1, GDPD1, GDPD5, GDPGP1, GEM, GEMIN4, GEMIN5, GEMIN7, GEMIN8, GEN1, GET1, GET3, GET4, GFER, GFI1,
GFI1B, GFM1, GFM2, GFOD1, GFOD2, GFPT1, GFRA3, GFUS, GGA1, GGA2, GGA3, GGACT, GGCT, GGCX, GGH, GGNBP2, GGPS1, GGT7, GHDC, GID4, GID8, GIMAP6, GIN1, GINM1, GINS2,
GINS4, GIPC1, GIPC2, GIT1, GIT2, GJB2, GJB6, GK, GK5, GKAP1, GLA, GLB1, GLB1L, GLB1L3, GLCCI1, GLCE, GLE1, GLG1, GLI1, GLI4, GLIPR1L2, GLIPR2, GLMN, GLMP, GLOD4,
GLP1R, GLRX3, GLRX5, GLS, GLT8D1, GLT8D2, GLTP, GLUD1, GLUL, GLYCTK, GLYR1, GM2A, GMCL1, GMEB1, GMEB2, GMFB, GMFG, GMIP, GMNN, GMPPA, GMPPB, GMPR2, GMPS, GNA11, GNA12,
GNA13, GNAI1, GNAI2, GNAI3, GNAL, GNAS, GNAZ, GNB1, GNB1L, GNB2, GNB4, GNE, GNG2, GNG7, GNL1, GNL2, GNL3L, GNMT, GNPAT, GNPDA1, GNPDA2, GNPNAT1, GNPTAB, GNPTG, GNS,
GOLGA1, GOLGA2, GOLGA3, GOLGA4, GOLGA5, GOLGA7, GOLGA7B, GOLGA8B, GOLIM4, GOLM2, GOLPH3, GOLPH3L, GOLT1B, GON4L, GON7, GOPC, GORAB, GORASP1, GORASP2, GOSR1, GOSR2, GOT1, GOT2, GPAM, GPANK1,
GPAT4, GPATCH11, GPATCH2L, GPATCH4, GPATCH8, GPBP1, GPBP1L1, GPC2, GPC5, GPCPD1, GPD1L, GPD2, GPHRA, GPHRB, GPI, GPKOW, GPLD1, GPN1, GPN3, GPR107, GPR108, GPR137, GPR137C, GPR146, GPR158,
GPR160, GPR180, GPR19, GPR3, GPR6, GPR68, GPRASP1, GPS1, GPS2, GPSM2, GPX1, GPX4, GRAMD1B, GRAMD1C, GRAMD4, GRB2, GRHL1, GRHL3, GRHPR, GRIA2, GRID2IP, GRIN1, GRIN2C, GRIN3B, GRK2,
GRK3, GRK4, GRK5, GRK6, GRM1, GRN, GRPEL2, GRSF1, GSAP, GSDMD, GSDME, GSE1, GSK3A, GSK3B, GSN, GSPT1, GSPT2, GSR, GSS, GSTA4, GSTCD, GSTK1, GSTM1, GSTM4, GSTO2
